RIF1 (Saccharomyces cerevisiae): relations recorded in curated interaction databases

RIF1 interacts with CCR4 (BioGRID) [PMID 29158339]; CDC7 (BioGRID) [PMID 24532715]; DBF4 (BioGRID) [PMID 24532715]; NOC4 (IntAct/BioGRID) [PMID 16554755]; SEC63 (IntAct) [PMID 19536198]; SSA1 (IntAct) [PMID 19536198]; SSA2 (IntAct) [PMID 19536198].